Set: BPH1
Species: Homo sapiens
Database: Harmonizome dataset DepMap CRISPR Gene Dependency
Link: https://depmap.org/portal/cell_line/ACH-001453
Set type: cell line
Association: gene-cell line associations by sensitivity of cell line to gene knockdown
Measurement: relative cell proliferation

Genes (848):
PRDM4, TMEM263, TMEM116, SLC16A2, RCAN2, ECHDC1, AMMECR1, PIGT, CEACAM19, STAU1, AFF4, NFIC, C1orf53, MTERF2, SLC5A8, PABPC3, CUX2, TAFA4, USHBP1, USP44, SYCP3, ANKRD30A, GPAA1, ST6GALNAC3, KIAA1614,
MAP1A, LRRC8C, PIGP, ACOX2, GSPT2, CCNT2, ELL2, ASCC2, UBE2G1, DIRAS2, BMPER, TDRD6, SSR3, PPARD, PPP1R3D, PGAP2, PIGN, THRA, BNC1, EEF1A2, F12, DHRS3, ANKRD6, APMAP, MAN1A2,
TRPV4, GOT1, MIDN, TRIP4, FNDC3B, DRAM1, EPHB1, PRKAA2, KAZALD1, MGAM, GAREM1, SPATA20, AP3B2, BTG1, FGD1, C5orf63, LFNG, NFAT5, CFAP73, AMDHD1, TXLNA, SLC17A8, RRP1B, MIGA1, SSR1,
MYO1D, DRC10, PIGA, MBD2, SEMA5A, ADCY4, DCAF8, SLAMF9, GANC, ST6GALNAC5, TTC29, ALDH9A1, PIGM, CAPN14, EDAR, ROR1, TRPC4, CNTF, ILDR2, SPTY2D1, TSR3, TPH2, PIGX, PIGK, CDK8,
GREM1, DGKH, ARRB2, KCNG1, SIM1, AMPD1, SYNGAP1, CYP4A11, PLXNC1, IL5, SLC39A9, LTA4H, RNH1, TRAM2, CYTH3, GNAT2, ABTB3, ACAD10, PIGW, ZBTB5, SPTAN1, KY, PIGC, EDRF1, SLC25A11,
PLBD2, TMX4, FBXO33, DUOXA1, HELZ2, SCGB1D1, PITX1, ABCF3, PPP5C, FUZ, PDZD11, DNM1, SLC35A3, ADA2, ASXL1, CARD6, CSNK2A2, LRRC1, ALDH3A2, MGAT2, RNF26, SNAI2, ANKRD13A, SMAD7, MAP3K7CL,
RNF215, PITPNM3, VAV3, IER5, PIGV, SAAL1, GPR19, MAPDA, SNX17, KATNIP, TGFBR1, PHF2, AMER2, ZNF25, CHCHD7, MLF1, TRAFD1, TRA2A, DENND2B, MSRB3, C6orf132, ATP9B, NES, VASH1, EN1,
CHMP1B, TSPYL4, TPPP2, LYPD3, RPH3A, TMEM161A, CEP89, N4BP2L1, TTLL7, PIPOX, C17orf107, GARIN6, CD80, ING2, RAB21, ARHGAP33, GAS1, ABHD10, SLC71A2, USP16, BFSP1, ADAM30, PNPLA5, TNNI1, RCAN1,
HMGXB4, POLK, OVGP1, ATP1A3, HTRA3, RNF217, C12orf60, DPY19L1, EPS8L3, PPP1R37, CBFA2T2, GLT8D2, NUTM2G, ROM1, CRYBA1, CADM3, NCAN, AMOTL1, FAM234B, C22orf23, SLCO1C1, CEP290, PIGS, ZNF225, CRX,
DTX2, CDADC1, CIDEB, MANBA, BAD, MED13L, PIGU, CORO2B, CDHR2, CA7, STRBP, RAI1, USP14, SSR4, PRF1, SSH1, STT3B, PCNX1, NHSL3, ALOX12, NXPE3, CCSER1, TCTN1, ANG, CXCL17,
SEPTIN5, MOV10, SMYD1, MIF, IKBIP, RALGAPB, EGFLAM, TP63, TMEM223, ARRDC2, IL22, EBI3, EEF1AKMT4, TCF25, IQCJ, SCML4, ANKRD24, ANKRD13B, TMIGD3, RSBN1L, TENT5C, GSC2, IQCF1, FGGY, CXCL12,
LRRC10B, COL22A1, PDE3A, NONO, SLC39A3, SLC10A7, EPAS1, TCHP, CEP164, EFNB1, FAM120A, GOLIM4, FBXW8, RABAC1, SRSF12, APPL2, PGC, METTL5, TM9SF2, AMIGO1, C2CD4D, KCNJ8, CCDC38, AVIL, JAG2,
SLC35A1, ZGLP1, PAH, TSHB, CD200R1, CTSL, IQCK, INO80E, DHX34, WHRN, HNRNPD, DAGLA, ACOT2, ABI1, PRDM8, SSR2, SPANXN5, TMEM50B, BAZ1A, ITGB4, RIT1, PTPRS, PFKM, SLC6A7, TBX3,
CHRDL2, THAP6, ZFHX2, PPP1CC, SEMA3G, MS4A10, NLRP2, NAXE, TMED8, MAPK3, SOS2, ATXN2, LTBP1, CHAT, TMEM165, ZDHHC16, SIPA1L3, ARL6IP6, YY1AP1, PODNL1, LZTFL1, GDF5, FBXW12, ANKS6, MTA2,
TGFBR2, ITGA3, CD53, ATP13A1, INKA2, ABHD8, ARHGEF40, DAPK1, CHODL, SNX30, CFAP299, KRCC1, ZBTB3, ERBB3, PBLD, FUT2, KHSRP, UBE2A, C9orf72, FRAT2, CTRL, SLC24A4, AKAP4, HS6ST3, TRO,
CALML4, EFNA1, ADGRL1, CDC42EP4, HEXIM2, JKAMP, GSR, CRABP2, SEBOX, RRAS2, CFAP276, HAPLN4, RPL10L, GEN1, AGO2, ZNF222, CACNA1S, RIBC1, SAMD13, HAS1, DGCR2, CLEC18B, TBX5, HUNK, MGAT4B,
TUBA8, OR4D6, PLEKHB2, YBX3, MYO1H, LOXL3, HCN3, OR1L3, ZFYVE28, NOX1, ABAT, LRRC8B, DENND11, OR4C13, ZC3H11D, TNFRSF10A, RFX5, ZDHHC12, DORIP1, SLC45A1, THTPA, RBM11, IL38, MAP4K2, RGS16,
TGM5, SUCLG2, NPHS1, PIGL, SYCP2, EPC2, TMPRSS11B, TNKS2, DNAJC13, ZNF658, OSR1, LRRC10, SMURF2, BHMT2, MYBPC2, RBM33, PFN2, NFIA, BID, NTAQ1, ZNF713, DAO, CORO1C, KCNN4, KCND3,
ANKS1B, STARD8, PHACTR3, CYP26B1, SCRN2, FAM3C, TNN, IKZF2, RITA1, KIF27, USP38, CLDND2, ALG6, SELP, C19orf44, CES1, HSP90AB1, ITGB1, CER1, IFIT2, FOXD3, MAN2A1, SLC28A3, PURG, TSSK4,
GRIK2, SPSB2, MED25, LRRN4, FBXO34, SLC22A7, OLA1, OR12D3, RAP1A, PTP4A1, HSD17B11, MKRN1, TBC1D8, SULT2B1, KRTCAP2, ACOXL, PAK2, DLX4, MEMO1, OR6X1, TCP10L, ERBB2, CCNB1IP1, SYT1, GAPVD1,
TMPRSS3, PARN, PIP4K2C, GPRIN2, USF1, WDR38, DYNC1I1, RNASEL, PPM1J, DOCK5, PLS3, TTBK1, IMPG2, PLA2G6, PAX2, TMEM164, SLC25A2, ESRRB, PRMT7, SNX29, STK39, DHX29, CDKL1, ACTR1B, SLAMF8,
RNF149, C2CD5, LTB4R2, IER3, CYP27B1, KYNU, MGAT1, SLC13A1, WIF1, ZBTB46, UTRN, BCL2L11, KIF12, THOP1, DOCK11, SLC9C1, CAMKMT, MED15, VGLL2, SUMF2, MED16, CAMTA2, KCNA10, PIGO, HIKESHI,
DOC2A, ELOVL3, KALRN, SAXO5, HTR1F, CCDC125, ELMO3, ENPP5, MAGEB17, IGFBP7, C11orf91, SLC35B2, SEMA4B, SLC5A7, ADRM1, ZPBP2, CA4, RFX4, ZCCHC14, PRAMEF1, CHST11, HOXA6, ANTXRL, PIK3R2, EIF3L,
PPM1A, PSRC1, EGFR, RXRA, CTRB1, PTRH1, GAB1, DZIP1L, MARK2, E2F1, NFATC4, CLDN7, SP3, SERTAD1, GPR158, PIGY, OXR1, BHLHA15, CYB5R4, IQGAP1, SIRT4, FNDC7, TEAD3, ERICH3, SLC36A3,
CCDC167, CHAC1, OR5AU1, HCST, XCL2, SPMIP9, ZNF317, CAMSAP2, LXN, PRR19, NKX3-1, EIF2AK2, RXYLT1, CYB561D1, ZNF24, ALDH2, COCH, BCL7C, JUNB, CBX1, NFATC2IP, HOXD11, GPAT2, TRAM1, NECAB2,
LOX, OR1N2, SEMA4D, RB1CC1, GON7, P2RX6, COLGALT1, ADGRA2, OSBPL1A, HCLS1, LGI2, SFXN4, RNFT2, TCN2, OR2B3, SCARF2, GZMB, ZNF648, SERPINE3, DMRTC2, TNFSF8, ZC3H12B, CISH, PRKCB, IGFL2,
RBM15, GGCX, PVR, ARHGAP31, MAP1B, E2F3, PEBP1, PLBD1, GGNBP2, DCAF4L1, KLHL31, HAT1, MYH11, HCAR2, IL17RB, RMI2, FAHD1, TFAP2E, EXT2, DDHD1, TBX19, ANK3, CLEC5A, MYDGF, UBTD2,
TANGO2, RAB9B, SLC11A1, COL1A2, NEK8, PAFAH1B3, PAXIP1, MICB, DEF8, FBXO15, PIGH, TIPE2, CALHM4, SIGLEC11, SIRT1, GJA5, UNK, GPR45, ACOT4, NPM3, RASL10B, ISYNA1, HIRIP3, HNMT, ARHGAP29,
RSBN1, ARF6, SLC26A5, DENND2C, CIAO2A, ZBTB25, COMMD3, ZFYVE26, BCAS4, HBD, GLYR1, SMARCD2, ACTR5, NDFIP2, STT3A, FABP1, DCHS1, FAHD2A, TFDP2, JTB, DNMBP, SMARCC1, GPBP1L1, C19orf38, MR1,
GNAI3, PSME2, DPM1, TPRA1, TSPAN16, ZNF169, HTT, IGFBP2, STRADA, TMEM252, HERC2, MGMT, RHEX, MTMR4, TBC1D30, DPM3, LANCL2, GABRP, AK5, HAO2, SCAF1, SDR16C5, JAKMIP1, TGFB1I1, ST6GAL2,
B3GNT6, CD27, FAM163A, YAP1, KCNMB4, TLCD4, NCOA2, FAM220A, LIPF, IGF1, DSG2, CIB1, SUV39H1, ZFP36L1, OR5B21, MLLT1, BLOC1S6, RIOX2, FRMD1, PARP9, SYNJ2BP, TAF4, ZNF622, CCDC159, ANO1,
RGL3, MUC12, EFNA4, ZFP36L2, AIFM3, ARHGEF7, ILKAP, SHISA3, MYO5C, MS4A5, KIFAP3, SLC71A1, WDR59, NCAM2, MSH6, HEATR9, SMYD5, ABCA4, TEX2, PNMA8A, FAM43A, L1TD1, OLFM3, PFDN4, PPP2R3A,
SOWAHC, TAS2R43, C3orf38, CCNC, ODR4, RALGAPA1, DCLRE1A, ZNF629, GAS2L2, SIGLEC8, C9orf85, SLC39A11, MT1A, ALX3, PXMP4, OTUB2, PTPRB, GABRB1, C11orf71, ATP8B2, BIRC2, DNAJC14, PTGFRN, ETNPPL, SMO,
C11orf16, GAGE12H, SSX7, KMT2B, FGD6, TCF7L1, ARMC5, RBM23, STS, RGN, EPB41L5, FOXK1, ATG2B, TAF15, CACFD1, NPAP1, OR4F15, ETS2, PGBDF, DIS3L2, PDCL, VPS26C, TRIP10
